# WWTR1

Organism: Homo sapiens
Source: Harmonizome dataset Pathway Commons Protein-Protein Interactions
Set type: interacting protein
Association: protein-protein associations from low-throughput or high-throughput protein-protein interaction data
Measurement: association by data aggregation

WW domain containing transcription regulator 1.  (NCBI Entrez Gene Database, 25937)

Genes (39):
AMOT, AMOTL1, AMOTL2, BTRC, CCAR1, CCT2, CTNNB1, DDX17, DVL1, DVL2, DVL3, JUP, KLF5, LATS1, LATS2, MED28, MOB1A, MOB1B, NHERF2, NKX2-1, NOTCH1, NUDT21, PAX3, PPP1CA, RUNX1,
SCRIB, STK3, TEAD3, TEAD4, TJP1, TJP2, TP53BP2, WBP2, WNK1, YBX1, YWHAE, YWHAG, YWHAQ, YWHAZ

Link: http://www.ncbi.nlm.nih.gov/gene/25937
